Organism: Homo sapiens
Source: Harmonizome dataset PFOCR Pathway Figure Associations 2024
Set type: pathway
Association: protein-pathway associations extracted from figures in published literature
Measurement: association by literature curation

Genes (10):
DEPTOR, PTEN, PDK1, RHEB, TSC2, EIF4B, TSC1, ELF3, MTOR, EIF4E

Set: PMC2952191__F2
mTOR signaling pathway (Pathway Figure Optical Character Recognition, )
Study: PMC2952191
Link: https://pfocr.wikipathways.org/figures/PMC2952191__F2.html
